Disease: alcohol-induced mental disorder
Species: Homo sapiens
Database: Alliance of Genome Resources disease annotations
Description: Disorders stemming from the misuse and abuse of alcohol.
Identifier: DOID:251
Synonyms: alcohol-induced disorder; alcohol-induced disorders
Parent terms: is a substance-induced psychosis; is a Alcohol-Induced Disorders, Nervous System
Child terms with annotated genes: fetal alcohol spectrum disorder (52); alcoholic psychosis (1)
Evidence codes: IAGP association of genotype and phenotype; IEA electronic annotation

Associated genes (3):
- FOXO4 (forkhead box O4): marker via orthology, IEA based on Foxo4 (Rno)
- ANKK1 (ankyrin repeat and kinase domain containing 1): implicated, IAGP PMID:18669994
- DRD2 (dopamine receptor D2): implicated, IAGP PMID:18669994

Further genes annotated to more specific terms (52):
- ANK3 (ankyrin 3)
- ARHGEF10 (Rho guanine nucleotide exchange factor 10)
- AVP (arginine vasopressin)
- C3 (complement C3)
- C5 (complement C5)
- CRHR1 (corticotropin releasing hormone receptor 1)
- DIO3 (iodothyronine deiodinase 3)
- DNMT1 (DNA methyltransferase 1)
- DNMT3B (DNA methyltransferase 3 beta)
- EHMT2 (euchromatic histone lysine methyltransferase 2)
- GABRB3 (gamma-aminobutyric acid type A receptor subunit beta3)
- GABRG2 (gamma-aminobutyric acid type A receptor subunit gamma2)
- GRIN2B (glutamate ionotropic receptor NMDA type subunit 2B)
- HDAC2 (histone deacetylase 2)
- HDAC4 (histone deacetylase 4)
- HSD11B2 (hydroxysteroid 11-beta dehydrogenase 2)
- HTR2A (5-hydroxytryptamine receptor 2A)
- IGF1 (insulin like growth factor 1)
- IGF1R (insulin like growth factor 1 receptor)
- LINC02210-CRHR1 (LINC02210-CRHR1 readthrough)
- MAT2A (methionine adenosyltransferase 2A)
- MECP2 (methyl-CpG binding protein 2)
- MIR326 (microRNA 326)
- MIR7-3 (microRNA 7-3)
- MTR (5-methyltetrahydrofolate-homocysteine methyltransferase)
- NR3C2 (nuclear receptor subfamily 3 group C member 2)
- OPRK1 (opioid receptor kappa 1)
- OPRL1 (opioid related nociceptin receptor 1)
- PDYN (prodynorphin)
- PER2 (period circadian regulator 2)
- PNOC (prepronociceptin)
- POMC (proopiomelanocortin)
- PRL (prolactin)
- PSMB1 (proteasome 20S subunit beta 1)
- PSMC6 (proteasome 26S subunit, ATPase 6)
- PTEN (phosphatase and tensin homolog)
- RASGRF1 (Ras protein specific guanine nucleotide releasing factor 1)
- RHOA (ras homolog family member A)
- RPS6KA1 (ribosomal protein S6 kinase A1)
- SETD7 (SET domain containing 7, histone lysine methyltransferase)
- SLC13A1 (solute carrier family 13 member 1)
- SLC13A2 (solute carrier family 13 member 2)
- SLC13A3 (solute carrier family 13 member 3)
- SLC13A4 (solute carrier family 13 member 4)
- SLC13A5 (solute carrier family 13 member 5)
- SLC25A12 (solute carrier family 25 member 12)
- SLC6A4 (solute carrier family 6 member 4)
- TEX28 (testis expressed 28)
- TMCC1 (transmembrane and coiled-coil domain family 1)
- TMCC2 (transmembrane and coiled-coil domain family 2)
- TMCC3 (transmembrane and coiled-coil domain family 3)
- UBE3A (ubiquitin protein ligase E3A)
